# head epidermis primordium

Organism: Drosophila melanogaster
Source: Alliance of Genome Resources curated wild-type expression
Further genes annotated only to more specific terms: 463

Primordium that develops into a region of head epidermis.

Genes expressed here (1):
- elav (embryonic lethal abnormal vision): (second instar larval stage, immunohistochemistry) PMID:17014842

Identifier: FBbt:00005547
Parent terms: is a primordium
Child terms with annotated genes: lateral head epidermis primordium (455); dorsal head epidermis primordium (459); ventral head epidermis primordium (454)
